microRNA set: UUCCUAU
Species: Gallus gallus
Database: miEAA, miRBase Seed family mature

microRNAs (1):
- gga-miR-202-5p
